Set: cuticular plate
Species: Homo sapiens
Database: Harmonizome dataset COMPARTMENTS Text-mining Protein Localization Evidence Scores
Description: A dense network of actin filaments found beneath the apical cell surface of hair cells, and into which stereocilia are inserted. (Gene Ontology, GO_0032437)
Set type: cellular component
Association: protein-cellular component associations from automated text-mining of biomedical literature
Measurement: association by text-mining

Genes (48):
FCHSD1, PLS1, PCDH15, KNCN, MYO7A, NPTXR, MYO1C, SPTBN5, FCHSD2, MYO1H, CALB1, SYBU, ESPN, CALM2, CALM3, CALM1, MYO1F, OCM, OCM2, TPM1, MYO15A, MYO6, ACTG1, SNX9, GRIA3,
SPTBN1, MACF1, PVALB, MAPKAPK2, CDH23, MYO1B, KCNJ12, NHERF2, MYO1E, VAMP1, NOS3, ATP2B2, TRPV4, MYO1G, MYO1A, GRIA2, SLC26A4, CALB2, MYH9, CASP6, SYP, YBX1, NHERF1
